Organism: Homo sapiens
Source: TFLink, small- and large-scale evidence

Targets (3):
- FOS (Fos proto-oncogene, AP-1 transcription factor subunit)
- PCNA (proliferating cell nuclear antigen)
- TFF1 (trefoil factor 1)

Transcription factor: HMGN1 (high mobility group nucleosome binding domain 1)
